# positive regulation of photoreceptor cell differentiation

Organism: Drosophila melanogaster
Source: Gene Ontology annotations
Aspect: biological process
Evidence codes: IMP mutant phenotype

Any process that activates or increases the frequency, rate or extent of photoreceptor cell differentiation. An example of this process is found in Drosophila melanogaster.

Genes annotated directly (4):
- mop (myopic): involved in, IMP PMID:18434417
- Raf (Raf oncogene): involved in, IMP PMID:16763554
- Ras85D (Ras oncogene at 85D): involved in, IMP PMID:16763554
- rl (rolled): involved in, IMP PMID:16763554

Further genes annotated to more specific terms (5):
Nf-YB, RasGAP1, oc, Mcm10, mbt

Identifier: GO:0046534
Synonyms: positive regulation of photoreceptor differentiation; up regulation of photoreceptor cell differentiation; up regulation of photoreceptor differentiation; up-regulation of photoreceptor cell differentiation; up-regulation of photoreceptor differentiation; upregulation of photoreceptor cell differentiation
Parent terms: is a positive regulation of neuron differentiation; is a regulation of photoreceptor cell differentiation; is a positive regulation of multicellular organismal process
Regulates: positively regulates photoreceptor cell differentiation
Child terms with annotated genes: positive regulation of eye photoreceptor cell development (2); positive regulation of compound eye photoreceptor cell differentiation (3)
